Organism: Xenopus tropicalis
Source: Gene Ontology annotations
Aspect: biological process
Evidence codes: IBA biological aspect of ancestor; IEA electronic annotation; ISS sequence or structural similarity

Genes annotated directly (5):
- slc7a6 (solute carrier family 7 (amino acid transporter light chain, y+L system), member 6): acts upstream of or within, ISS
- nos3: acts upstream of or within, IEA
- por (P450 (cytochrome) oxidoreductase): involved in, IBA
- nos2: acts upstream of or within, IEA
- nos1: acts upstream of or within, IEA

GO term: nitric oxide biosynthetic process
The chemical reactions and pathways resulting in the formation of nitric oxide, nitrogen monoxide (NO), a colorless gas only slightly soluble in water.
Identifier: GO:0006809
Synonyms: nitric oxide anabolism; nitric oxide biosynthesis; nitric oxide formation; nitric oxide synthesis
Parent terms: is a biosynthetic process; is a nitric oxide metabolic process
